Organism: Homo sapiens
Source: Harmonizome dataset ClinVar Gene-Phenotype Associations 2025
Set type: phenotype
Association: gene-phenotype associations by crowd-sourced curation
Measurement: genetic association by literature curation

Genes (7):
- KCNQ3 (potassium voltage-gated channel subfamily Q member 3)
- SCN8A (sodium voltage-gated channel alpha subunit 8)
- SCN2A (sodium voltage-gated channel alpha subunit 2)
- KCNQ2 (potassium voltage-gated channel subfamily Q member 2)
- NRROS (negative regulator of reactive oxygen species)
- KCNJ10 (potassium inwardly rectifying channel subfamily J member 10)
- PRRT2 (proline rich transmembrane protein 2)

Gene set: Seizures
Seizures are an intermittent abnormality of the central nervous system due to a sudden, excessive, disorderly discharge of cerebral neurons and characterized clinically by some combination of disturbance of sensation, loss of consciousness, impairment of psychic function, or convulsive movements. The term epilepsy is used to describe chronic, recurrent seizures. (Human Phenotype Ontology, HP_0001250)
